Organism: Homo sapiens
Source: LncTarD

Positively regulated targets (1):
- FGF1 (fibroblast growth factor 1): Lung cancer, cell proliferation(+);PI3K/AKT/mTOR signaling pathway(+); PMID 30217564

Regulator (lncRNA or gene): lnc-RAB1A-2
